Organism: Rattus norvegicus
Source: Gene Ontology annotations
Aspect: molecular function
Evidence codes: IEA electronic annotation; ISO sequence orthology

Genes annotated directly (3):
- Ambp (alpha-1-microglobulin/bikunin precursor): enables, ISO
- Cyb5r4 (cytochrome b5 reductase 4): enables, IEA; ISO
- Ndor1 (NADPH dependent diflavin oxidoreductase 1): enables, IEA; ISO

Further genes annotated to more specific terms (7):
Cyb5r1, Cyb5r2, Cyb5r3, Cyb5rl, Cyp2j4, Mtrr, Por

GO term: oxidoreductase activity, acting on NAD(P)H, heme protein as acceptor
Catalysis of an oxidation-reduction (redox) reaction in which NADH or NADPH acts as a hydrogen or electron donor and reduces a heme protein.
Identifier: GO:0016653
Synonyms: oxidoreductase activity, acting on NADH or NADPH, haem protein as acceptor
Parent terms: is a oxidoreductase activity, acting on NAD(P)H
Child terms with annotated genes: NADPH-hemoprotein reductase activity (5); cytochrome-b5 reductase activity, acting on NAD(P)H (6)
